systemic primary carnitine deficiency disease
Saccharomyces cerevisiae S288C, Alliance of Genome Resources disease annotations

An amino acid metabolic disorder that involves defective proteins called carnitine transporters, which bring carnitine into cells and prevent its escape from the body preventing the body cannot utilize fats for energy.

Identifier: DOID:14365
Synonyms: carnitine transporter deficiency; carnitine transporter, plasma-membrane, deficiency of; Carnitine uptake defect; Carnitine Uptake Deficiency; CDSP; CUD
Parent terms: is a cardiomyopathy; is a muscular disease; is a Hyperammonemia; is a amino acid metabolic disorder
Evidence codes: IEA electronic annotation

Associated genes (1):
- PHO84 (phosphate transporter PHO84): implicated via orthology, IEA based on Slc22a5 (Mmu)
